Organism: Homo sapiens
Source: DisGeNET, curated associations
Class: Neoplastic Process

Associated genes (102):
- BRCA2 (BRCA2 DNA repair associated): score 0.80; CGI, CTD, UNIPROT; 2 papers
- TP53 (tumor protein p53): score 0.80; CGI, CTD; 0 papers
- BRCA1 (BRCA1 DNA repair associated): score 0.60; CGI, CTD; 1 papers
- CDKN2A (cyclin dependent kinase inhibitor 2A): score 0.60; CGI, CTD; 2 papers
- KRAS (KRas proto-oncogene, GTPase): score 0.60; CGI, CTD; 6 papers
- SMAD4 (SMAD family member 4): score 0.60; CGI, CTD; 0 papers
- STK11 (serine/threonine kinase 11): score 0.60; CGI, CTD; 1 papers
- EP300 (EP300 lysine acetyltransferase): score 0.51; CGI, UNIPROT; 0 papers
- ABO (ABO, alpha 1-3-N-acetylgalactosaminyltransferase and alpha 1-3-galactosyltransferase): score 0.50; CTD; 2 papers
- NR5A2 (nuclear receptor subfamily 5 group A member 2): score 0.50; CTD; 2 papers
- PALB2 (partner and localizer of BRCA2): score 0.50; CTD; 1 papers
- AKT2 (AKT serine/threonine kinase 2): score 0.40; CGI; 0 papers
- APC (APC regulator of Wnt signaling pathway): score 0.40; CGI; 0 papers
- ATM (ATM serine/threonine kinase): score 0.40; CTD; 2 papers
- CD44 (CD44 molecule (IN blood group)): score 0.40; CTD; 1 papers
- CTNNB1 (catenin beta 1): score 0.40; CTD; 1 papers
- EGFR (epidermal growth factor receptor): score 0.40; CTD; 1 papers
- HIF1A (hypoxia inducible factor 1 subunit alpha): score 0.40; CTD; 1 papers
- CXCL8 (C-X-C motif chemokine ligand 8): score 0.40; CTD; 1 papers
- PDX1 (pancreatic and duodenal homeobox 1): score 0.40; CTD; 3 papers
- KDR (kinase insert domain receptor): score 0.40; CTD; 1 papers
- MMP2 (matrix metallopeptidase 2): score 0.40; CTD; 1 papers
- MMP9 (matrix metallopeptidase 9): score 0.40; CTD; 1 papers
- MYC (MYC proto-oncogene, bHLH transcription factor): score 0.40; CTD; 1 papers
- PTEN (phosphatase and tensin homolog): score 0.40; CTD; 1 papers
- PTGS2 (prostaglandin-endoperoxide synthase 2): score 0.40; CTD; 4 papers
- SPINK1 (serine peptidase inhibitor Kazal type 1): score 0.40; CTD; 1 papers
- SST (somatostatin): score 0.40; CTD; 1 papers
- STAT3 (signal transducer and activator of transcription 3): score 0.40; CTD; 2 papers
- TERT (telomerase reverse transcriptase): score 0.40; CTD; 2 papers
- TGFB1 (transforming growth factor beta 1): score 0.40; CTD; 1 papers
- TNF (tumor necrosis factor): score 0.40; CTD; 1 papers
- TYMS (thymidylate synthetase): score 0.40; CTD; 1 papers
- TNFSF10 (TNF superfamily member 10): score 0.40; CTD; 1 papers
- MSLN (mesothelin): score 0.40; CTD; 1 papers
- PPARG (peroxisome proliferator activated receptor gamma): score 0.39; CTD; 2 papers
- CD24 (CD24 molecule): score 0.39; CTD; 1 papers
- LDHA (lactate dehydrogenase A): score 0.38; CTD; 1 papers
- SLC29A1 (solute carrier family 29 member 1 (Augustine blood group)): score 0.37; CTD; 1 papers
- PLAU (plasminogen activator, urokinase): score 0.37; CTD; 1 papers
- SOD2 (superoxide dismutase 2): score 0.37; CTD; 1 papers
- SSTR2 (somatostatin receptor 2): score 0.37; CTD; 3 papers
- PALLD (palladin, cytoskeletal associated protein): score 0.37; CTD; 0 papers
- AXL (AXL receptor tyrosine kinase): score 0.36; CTD; 1 papers
- DPYD (dihydropyrimidine dehydrogenase): score 0.36; CTD; 2 papers
- IFNA1 (interferon alpha 1): score 0.36; CTD; 2 papers
- MAP2K4 (mitogen-activated protein kinase kinase 4): score 0.36; CGI; 0 papers
- TGM2 (transglutaminase 2): score 0.36; CTD; 1 papers
- IL24 (interleukin 24): score 0.36; CTD; 1 papers
- CDH1 (cadherin 1): score 0.35; CTD; 1 papers
- NR4A1 (nuclear receptor subfamily 4 group A member 1): score 0.35; CTD; 1 papers
- EPCAM (epithelial cell adhesion molecule): score 0.35; CTD; 1 papers
- PTCH1 (patched 1): score 0.35; CTD; 1 papers
- TFPI2 (tissue factor pathway inhibitor 2): score 0.35; CTD; 1 papers
- NRP1 (neuropilin 1): score 0.34; CTD; 1 papers
- LINC00673 (long independently transcribed non-coding RNA 673): score 0.34; CTD; 1 papers
- KLF5 (KLF transcription factor 5): score 0.33; CTD; 1 papers
- TYMP (thymidine phosphorylase): score 0.33; CTD; 1 papers
- MEN1 (menin 1): score 0.33; CTD; 2 papers
- RAP1GAP (RAP1 GTPase activating protein): score 0.33; CTD; 1 papers
- RB1 (RB transcriptional corepressor 1): score 0.33; CTD; 1 papers
- VHL (von Hippel-Lindau tumor suppressor): score 0.33; GENOMICS_ENGLAND; 1 papers
- WT1 (WT1 transcription factor): score 0.33; CTD; 1 papers
- AHR (aryl hydrocarbon receptor): score 0.32; CTD; 2 papers
- GADD45A (growth arrest and DNA damage inducible alpha): score 0.32; CTD; 1 papers
- EFEMP1 (EGF-like fibulin extracellular matrix protein 1): score 0.32; CTD; 1 papers
- FGF13 (fibroblast growth factor 13): score 0.32; CTD; 1 papers
- PTHLH (parathyroid hormone like hormone): score 0.32; CTD; 1 papers
- CCL20 (C-C motif chemokine ligand 20): score 0.32; CTD; 1 papers
- SSTR1 (somatostatin receptor 1): score 0.32; CTD; 1 papers
- TNFRSF10B (TNF receptor superfamily member 10b): score 0.32; CTD; 1 papers
- CFLAR (CASP8 and FADD like apoptosis regulator): score 0.32; CTD; 1 papers
- BUB1 (BUB1 mitotic checkpoint serine/threonine kinase): score 0.31; UNIPROT; 0 papers
- DAXX (death domain associated protein): score 0.31; CTD; 1 papers
- IFNA2 (interferon alpha 2): score 0.31; CTD; 1 papers
- NFKBIA (NFKB inhibitor alpha): score 0.31; CTD; 1 papers
- FXYD3 (FXYD domain containing ion transport regulator 3): score 0.31; CTD; 1 papers
- SSTR3 (somatostatin receptor 3): score 0.31; CTD; 1 papers
- TSC2 (TSC complex subunit 2): score 0.31; CTD; 1 papers
- VEGFB (vascular endothelial growth factor B): score 0.31; CTD; 1 papers
- BAP1 (BRCA1 associated deubiquitinase 1): score 0.31; CTD; 1 papers
- TP63 (tumor protein p63): score 0.31; CTD; 1 papers
- ANXA10 (annexin A10): score 0.31; CTD; 1 papers
- FOXP1 (forkhead box P1): score 0.31; CTD; 1 papers
- RNF43 (ring finger protein 43): score 0.31; CGI; 0 papers
- MIR1179 (microRNA 1179): score 0.31; CTD; 1 papers
- ATRX (ATRX chromatin remodeler): score 0.30; CTD; 1 papers
- BCL2L1 (BCL2 like 1): score 0.30; CTD; 1 papers
- CLPTM1 (CLPTM1 regulator of GABA type A receptor forward trafficking): score 0.30; CTD; 1 papers
- CNR1 (cannabinoid receptor 1): score 0.30; CTD; 1 papers
- CNR2 (cannabinoid receptor 2): score 0.30; CTD; 1 papers
- GAGE1 (G antigen 1): score 0.30; CTD; 1 papers
- IFNA5 (interferon alpha 5): score 0.30; CTD; 1 papers
- LY6E (lymphocyte antigen 6 family member E): score 0.30; CTD; 1 papers
- RBBP8 (RB binding protein 8, endonuclease): score 0.30; CGI; 0 papers
- SYCP1 (synaptonemal complex protein 1): score 0.30; CTD; 1 papers
- BCAR1 (BCAR1 scaffold protein, Cas family member): score 0.30; CTD; 1 papers
- ETAA1 (ETAA1 activator of ATR kinase): score 0.30; CTD; 1 papers
- SUGCT (succinyl-CoA:glutarate-CoA transferase): score 0.30; CTD; 1 papers
- ZNRF3 (zinc and ring finger 3): score 0.30; CTD; 2 papers
- RABL3 (RAB, member of RAS oncogene family like 3): score 0.30; CTD; 1 papers
- CCAT1 (colon cancer associated transcript 1): score 0.30; CTD; 1 papers

Disease: Malignant neoplasm of pancreas
UMLS: C0346647
